TOR complex
Drosophila melanogaster, Gene Ontology annotations

A protein complex that contains at least TOR (target of rapamycin) in complex with other signaling components. Mediates the phosphorylation and activation of downstream signaling components including PKB (AKT) or S6K.

Identifier: GO:0038201
Synonyms: target of rapamycin complex; TOR signaling complex
Parent terms: is a intracellular protein-containing complex
Child terms with annotated genes: TORC1 complex (4); TORC2 complex (4)
Aspect: cellular component
Evidence codes: IBA biological aspect of ancestor; IEA electronic annotation

Genes annotated directly (2):
- mTor (mechanistic Target of rapamycin): part of, IEA
- nonC (no-on-and-no-off transient C): part of, IBA

Further genes annotated to more specific terms (5):
Lst8, Mipp2, raptor, rictor, Sin1
